Breast_Creighton08_772genes
Homo sapiens, GeneSigDB

Supplementary Table 1a. Gene list of expression in group 1: HER2-18 (from tables 2 and figure 2B)

Tissue: Breast
Study organism: Human
Platform: affy_U133Plus2
Source paper: PMID 18794137, SuppTable1a1

Genes (542):
PRMT2, THSD4, CRISPLD2, FUT8, BCL11B, TP53, C1QTNF6, VGF, QSER1, INPP4B, POLR1H, MREG, ABAT, VPS72, COL12A1, CCNB1IP1, GINS1, ABI2, CCDC83, DCPH1, ZBTB2, UBA5, RP1-99E18.2, DMKN, LPCAT1,
MARVELD1, TBCB, KYNU, PRDX6, YDJC, NR2F2, MMS19, RPS23, UTP14A, SNHG32, ATRNL1, ELAPOR2, COL4A5, IRX2, CTC-504A5.1, WDR4, ESR1, FRMD6, STARD13, TET2, RERG, SOX3, SARS1, SLC5A6, MID1IP1,
GPRASP2, AURKB, FKBP5, BDH2, SGPP1, RP11-173E2.1, ELOVL2, ELP2, ZNF516, MIR106B, OLFM1, PPP2R3A, WDR89, RHOBTB3, PTGER4, TGIF2, ANP32B, PALLD, DLG2, AIDA, ARPC5, SLC7A2, PRKRA, PKIB, LDLRAD3,
HOMER3, HIRIP3, LDOC1, RAMP3, CAMTA1, PRMT5, CADM1, TBL1X, MAP4, PAWR, IRX4, PTTG1, HPS3, OSBPL6, LMBR1, SLC38A2, PARP1, APEX1, UBE2E2, ZCCHC24, DOCK8, AC026271.3, UBQLN4, RP11-122A3.2, SOCS2,
WWP1, ASPM, NADSYN1, SHMT2, SNOU13, RBMX, TPM3, CDK2, HNRNPA0, GFRA1, DUSP23, ADAMTS19, RHNO1, ERC1, PTBP1, GATA3, MDFIC, ADCY1, ZNF703, BTG2, ST13, UTP14C, EPPK1, XRCC5, CLK2,
CBL, LRRFIP2, PISD, ANKRD28, METTL3, LGALS7B, TCEAL1, ACTMAP, AF042090.2, TMT1A, LARGE1, C1orf226, ESD, EVL, PGR, OGT, FREM2, DLC1, RPL22L1, CXCL12, SULT2B1, TCEAL4, PABPN1, NRIP1, MRPS21,
KB-1183D5.9, TCAF1, ISOC1, ATIC, ATP8B2, ECI2, KCTD15, GOLIM4, PTPRG, PTEN, KLHDC3, TNPO2, TTLL12, AC003665.1, BICD1, DNAJC12, MAPKAPK2, PRORP, PABPC1L, EMP2, IL1RN, UBE2T, MYC, PIP4K2A, MYBL1,
CDK4, GPX8, TOP1MT, PRSS23, CSTA, RP4-717I23.3, KCNJ15, TRIM59, OSR2, NTAN1, RALGPS2, RRP1B, DSCAM, AC073346.2, TMEM164, SYTL5, JAK1, SFXN2, NR2C2AP, BMPER, IQGAP3, MRPL52, JARID2, AHNAK2, MCM7,
ATF5, RAB31, RBPMS, SNRPD2, SNX24, KIF20A, ARMCX1, SLC39A6, ADISSP, RMI2, SVIL, ARHGAP24, PAPSS1, ZBTB10, FBL, ABCC13, COL4A6, RPL19, ELP6, DOK7, RSRC1, CISH, RAB30, RPS12, SLC29A1,
CAD, UBAP2, SYTL2, SYT1, MEX3C, POT1, NPY1R, PRR11, TEX10, UNG, HUWE1, DPH5, CENPF, PDZK1, AP1S2, KLK10, THYN1, COL5A1, EIF2S1, IGSF1, FAM120AOS, ABCA12, AC093838.7, PLCB1, CMSS1,
ARHGAP36, RWDD2B, RP11-571M6.6, DKK1, TBC1D9, MAP3K1, SYTL4, SEMA3B, EFHD1, PABPC4, SLC35F6, NOP58, GABPB2, NCKAP5, ATP5PO, SDAD1, TKFC, LYPD6, RP11-622K12.1, TEAD4, PYROXD2, FHL1, BZW2, GTF3A, GRIA2,
ZIC2, CAV1, NHP2P2, DHTKD1, FAXDC2, LTBP1, UBE2C, ELAPOR1, SH3BP5, MTHFD1, SCUBE2, NHP2, EEIG2, SGK3, GPER1, MSI2, SULF1, FGFR2, DTD1, CA2, MEGF6, ENTREP1, LAMP2, IGF1R, SLC7A1,
KIF3C, BBIP1, HACD1, L1CAM, MGP, CCDC85B, RMND1, PAICS, ADK, RPS4X, CDKN3, PCP4, RIDA, RPS9, MB21D2, APBB2, SGF29, DSP, AFF3, PPP1R35, POTEM, CTD-2284J15.1, RABEP1, FADS3, ZNF711,
FYB2, HMCN1, PCK2, ATXN1, SPIN1, CPNE1, SNRPEP2, ARL2, SUPT16H, SIAH2, AREG, AARS1, HAUS4, MEST, FLNA, NAT10, SNAI2, PMVK, EGR3, RRS1, NFIB, RBM8A, PRLR, POLR1G, ERBB4,
DHRS7, GINS3, SNHG7, WWOX, CDH3, SIGLEC15, DST, MIS18BP1, DCTPP1, ARID2, TTL, SEMA3D, PPM1K, ARL3, DCAF4, ARMC10, ADCY3, MYO5A, CALCR, RAB29, SYNPO2, SNHG6, DHPS, STMN3, MRPS25,
CCDC112, JUP, BMP8B, GTPBP3, MED13L, SLC37A4, ZFP1, TIAM1, TMPRSS3, VEPH1, DDX27, RIMS2, RBBP8, ENPEP, TPD52L1, TNNT1, MAMLD1, FARSB, RP11-379F12.3, NECAB1, GREB1, RP4-697K14.7, ARHGEF2, MRPL51, PHF19,
RPF1, GSTZ1, ITGA2, STC2, HOXC6, DENND5A, RNF44, PPP1R12A, FLNB, SLC27A6, ZMIZ2, NAP1L2, GAS5, CD99, SLC38A1, CEP68, NAB2, MCM3, AGR3, HMMR, EIF3M, IRS1, SEMA6A, FAM178B, RIPK2,
NUAK1, ADSL, ESYT1, PVT1, TPBG, JDP2, POLD2, VXN, SNX10, GSTK1, CELSR2, BMERB1, HMGB2, KIF4A, TAF3, NBPF8, RTN2, UGDH, CAP2, CR786580.1, BATF, TUBB, TFAP2C, DAXX, BCL2,
MAPT, EMB, RHBDF2, GPATCH4, FBXL6, KLK11, RP11-379F12.7, MRPL24, JPX, MCM4, TRPC6, RNF168, SYBU, CA12, PPP1R18, PPAN, TPX2, SLC24A3, FEZ1, NEDD8-MDP1, IMPDH2, PROSER2, CDC25B, NRARP, NUDT21,
DLG5, HEY2, PPP1R1C, HNRNPA1P3, MYOF, CALHM2, ACSS3, TMEM64, SOX12, SRGAP2, SRM, DYNLT3, MTCL2, H4C12, ELF1, HDDC2, ANXA6, BCS1L, ZNF114, DTNA, ASNS, HMGN4, HDAC11, HPRT1, RSU1,
SMYD3, SNORD65, PMP22, BARD1, COPS2, C19orf48P, PPP2R5E, CCNB2, NOP53, DAZAP1, HSPB1, ZBED3, DUT, FKBP4, WASF1, XIST, SFXN3, IPO5, PDCD4, MSRB2, DHX33, NLN, ADGRG6, ZNF22, EPS15L1,
COMMD6, LGALS1, H2AJ, PBX1, FSTL3, NUSAP1, PA2G4, NDUFAF4, ZNF385B, TBC1D5, NRCAM, FKBP3, TUBB6, NXT1, FTO, PLP2, FZD3
